Organism: Rattus norvegicus
Source: Gene Ontology annotations
Aspect: biological process
Evidence codes: IEA electronic annotation; ISO sequence orthology

Genes annotated directly (3):
- Adsl (adenylosuccinate lyase): involved in, IEA
- Mthfd1 (methylenetetrahydrofolate dehydrogenase, cyclohydrolase and formyltetrahydrofolate synthetase 1): acts upstream of, ISO
- Mthfd1-ps1 (methylenetetrahydrofolate dehydrogenase, cyclohydrolase and formyltetrahydrofolate synthetase 1, pseudogene 1): acts upstream of, ISO

Further genes annotated to more specific terms (111):
Ada, Adcy1, Adcy10, Adcy2, Adcy3, Adcy4, Adcy5, Adcy6, Adcy7, Adcy8, Adcy9, Adcyap1, Adcyap1r1, Adk, Adss1, Adss2, Ak1, Ak2, Ak3, Ak4, Aldoa, Ampd1, Ampd2, Ampd3, Aprt,
Atic, Atp5f1a, Atp5f1b, Atp5f1c, Atp5f1d, Atp5f1e, Atp5mc1, Atp5mc1l1, Atp5mc2, Atp5mc2l1, Atp5mc2l2, Atp5mc3, Atp5me, Atp5mf, Atp5mg, Atp5mgl3, Atp5pb, Atp5pd, Atp5pf, Atp5po, Bcl2l13, Cartpt, Cox11, Cox6b2, Ednrb,
ENSRNOG00000062879, ENSRNOG00000066253, Fam3a, Gart, Gmps, Gucy1a1, Gucy1a2, Gucy1b1, Gucy1b2, Gucy2c, Gucy2d, Gucy2e, Gucy2f, Gucy2g, Guk1, Hprt1, Impdh1, Impdh2, Ldhc, Letmd1, Lipa, LOC100361879, LOC120094262, LOC120097069, Mims2,
mt-Atp6, mt-Atp8, Nme1, Nme2, Nme3, Nme4, Nme5, Nme6, Nme7, Nppa, Nppb, Nppc, Npr1, Npr2, Ntsr1, Nudt2, Paics, Papss1, Papss2, Pfas, Ppat, Prps1, Prps1l1, Prps1l3, Prps2,
Ptger2, Ptger3, Ptger4, Sdha, Sdhb, Sdhc, Sdhd, Slc25a13, Stoml2, Taf3, Tgfb1

GO term: purine ribonucleotide biosynthetic process
The chemical reactions and pathways resulting in the formation of a purine ribonucleotide, a compound consisting of ribonucleoside (a purine base linked to a ribose sugar) esterified with a phosphate group at either the 3' or 5'-hydroxyl group of the sugar.
Identifier: GO:0009152
Synonyms: purine ribonucleotide anabolism; purine ribonucleotide biosynthesis; purine ribonucleotide formation; purine ribonucleotide synthesis
Parent terms: is a purine nucleotide biosynthetic process; is a purine ribonucleotide metabolic process; is a ribonucleotide biosynthetic process
Child terms with annotated genes: AMP biosynthetic process (17); cAMP biosynthetic process (17); ADP biosynthetic process (4); GMP biosynthetic process (15); cGMP biosynthetic process (15); GTP biosynthetic process (10); IMP biosynthetic process (11); ATP biosynthetic process (44); ITP biosynthetic process (2); GDP biosynthetic process (1); 3'-phosphoadenosine 5'-phosphosulfate biosynthetic process (2); XMP biosynthetic process (8); purine ribonucleotide salvage (11)
